Developmental delay-facial dysmorphism syndrome due to MED13L deficiency
Homo sapiens, Orphanet rare diseases and associated genes

A rare, genetic syndromic intellectual disability characterized by developmental delay, mild to severe intellectual disability, facial features (bulbous nasal tip, and macroglossia, macrostomia, or open mouth appearance) and a wide spectrum of other nonspecific variable clinical features.

Identifier: ORPHA:369891
Parent terms: is a Rare syndrome with cardiac malformations; is a Multiple congenital anomalies/dysmorphic syndrome-intellectual disability; is a Genetic multiple congenital anomalies/dysmorphic syndrome-intellectual disability; is a Genetic cardiac anomaly

Associated genes (1):
- MED13L (mediator complex subunit 13L): disease-causing germline mutation(s) (loss of function), PMID:23403903 PMID:25712080
